Organism: Mus musculus
Source: Rat Genome Database disease ontology annotations
Evidence codes: IAGP association of genotype and phenotype; ISO sequence orthology

Genes annotated directly (1):
- Sting1 (stimulator of interferon response cGAMP interactor 1): IAGP from MouseDO; ISO from OMIM; ISO from ClinVar PMID:16199547

Disease: STING-associated vasculopathy with onset in infancy
An autoimmune disease of the cardiovascular system characterized by onset in infancy of autoinflammatory vasculopathy causing severe skin lesions, particularly affecting the face, ears, nose, and digits, and resulting in ulceration, eschar formation, necrosis, and, in some cases, amputation that has material basis in heterozygous gain of function mutation in the TMEM173 gene on chromosome 5q31.
Identifier: DOID:0111457
Synonyms: SAVI; STING-associated vasculopathy, infantile-onset
Parent terms: is a autosomal dominant disease; is a autoimmune disease of cardiovascular system; is a vascular disease; is a Hereditary Autoinflammatory Diseases
